long-chain fatty acyl-CoA binding
Schizosaccharomyces pombe, Gene Ontology annotations

Binding to a long-chain fatty acyl-CoA, any derivative of coenzyme A in which the sulfhydryl group is in a thioester linkage with a long-chain fatty-acyl group. A long-chain fatty acid has an aliphatic tail containing 13 to 22 carbons.

Identifier: GO:0036042
Synonyms: long-chain fatty acyl-coenyme A binding
Parent terms: is a fatty-acyl-CoA binding
Aspect: molecular function
Evidence codes: IBA biological aspect of ancestor

Genes annotated directly (1):
- acb1 (acyl-coenzyme A binding protein): enables, IBA
